GO term: BAT3 complex
Species: Drosophila melanogaster
Database: Gene Ontology annotations
Description: A protein complex found in mammals that transfers tail-anchored (TA) proteins from SGTA to GET3 (ASNA1/TRC4) for targeting to the endoplasmic reticulum membrane. Also chaperones polypeptides from the endoplasmic reticulum retrotranslocation machinery to the proteasome, maintaining the solubility of substrates to improve ER-associated protein degradation (ERAD). Consists of BAG6 (BAT3) and its cofactors GET4 (TRC35) and UBL4A.
Identifier: GO:0071818
Synonyms: Bag6 complex; BAG6-UBL4A-TRC35 complex
Parent terms: is a ER membrane insertion complex
Aspect: cellular component
Evidence codes: IBA biological aspect of ancestor

Genes annotated directly (3):
- CG7215 (uncharacterized protein): part of, IBA
- CG7546 (uncharacterized protein): part of, IBA
- CG9853 (uncharacterized protein): part of, IBA
